Factor: nhr-129 (Nuclear Hormone Receptor family)
Species: Caenorhabditis elegans
Database: ChIP-Atlas target genes
Method: ChIP-seq peaks within 1 kb of the transcription start site, averaged over public experiments; at most 1,000 genes are listed

Genes ranked by mean peak score (1000):
fbxc-19, fbxa-3, Y58A7A.3, spcs-3, K12H4.6, K12H4.5, K12H4.3, eef-1A.2, F14F9.4, F13A7.12, F13A7.11, phat-3, irg-2, C49G7.10, zip-2, tasp-1, rnf-113, K01G5.10, tra-3, dld-1, nspg-9, puf-9, atat-2, rpl-35, fbxb-58,
ZK1248.17, H41C03.3, F44E7.5, iff-2, F54C9.14, ins-39, T27A8.7, ins-13, cebp-1, ska-3, rps-12, hsp-60, Y22D7AL.10, rpl-11.2, F55H12.7, F17E5.2, fbxa-63, serp-1.1, rpl-3, rps-13, nfx-1, tag-115, rpl-12, lin-54, C35A5.6,
C55C3.8, mrp-5, mog-4, E03H4.8, ugt-50, malt-1, ceh-38, egg-5, rps-3A, ifet-1, W09C5.12, eelo-2, C06B3.7, C06B3.6, zip-9, F17C11.26, ZC506.1, Y105C5A.1272, Y105C5A.1268, scpl-3, fbxa-37, C37H5.13, sec-15, C28G1.2, tag-340,
nhl-2, spc-1, lbp-3, set-21, rpl-7A, C26H9A.3, rps-15A, polh-1, F53A3.7, pqn-51, K11D12.14, cdc-48.1, C06A1.6, vdac-1, R05G6.5, Y57G11C.22, rps-23, dpm-3, slrp-1, rpl-15, K11H12.8, K11H12.1, ugt-13, rfc-4, eef-1A.1,
sec-61.G, F32D8.7, F32D8.13, rps-28, Y41D4B.4, F57G12.1, ntl-2.1, B0286.1, sms-2, arr-1, rpl-18A, cyc-2.1, Y17G9B.5, epg-7, F02E9.5, F09C8.2, mif-4, ipla-6, F56D2.5, M04B2.7, rps-10, tmem-39, srw-7, R08F11.4, rpl-22,
ify-1, rps-20, ekl-4, Y58A7A.5, Y105E8A.14, ppm-1.A, Y39B6A.43, vha-8, C17H12.2, F40E3.3, tub-2, Y71G12A.5, gst-27, gst-26, set-4, epg-9, his-37, C50F4.6, cdk-7, F13C5.2, Y57G11C.5, C04A11.5, dhhc-3, cbp-1, nhr-58,
eef-1G, ctf-4, casc-3, met-1, C43E11.12, rpl-34, ppm-1.H, let-70, klc-1, cox-5A, atg-7, Y45G5AM.3, gex-3, miz-1, bet-2, sdha-1, set-16, drr-2, dpy-23, F46H5.2, gsp-2, F56C9.10, top-2, npp-3, F07H5.13,
trap-3, sec-61.B, nra-3, trf-2, nlp-4, exos-3, F59C6.18, mig-38, F40F11.3, ppm-2, chd-7, Y59A8B.24, cnk-1, allo-1, rps-24, T07A9.14, F36A2.7, mrp-2, wdr-23, hrg-7, taf-12, nhr-49, mrck-1, T24B8.3, T28B8.1,
mpk-2, nhr-1, R193.6, R193.2, C36B1.9, nhr-57, trap-2, ile-2, ntl-11, eco-1, R11.4, wip-1, larp-1, bag-1, rab-19, Y62E10A.23, Y62E10A.20, pkhm-2, sym-4, oga-1, dhs-25, D1005.4, D1005.10, zfp-3, C27C12.4,
C27C12.1, mtm-3, bre-4, Y73E7A.1, tba-1, cox-5B, fbxa-83, maph-1.1, srd-35, mpst-7, hrg-9, plrg-1, rps-16, mut-15, fib-1, eef-2, clsp-1, wapl-1, htz-1, mig-5, cct-1, F55A11.6, mcrs-1, atp-1, swp-1,
rpl-23, hrg-2, lin-66, drap-1, aagr-3, nucb-1, H05C05.2, rps-17, hsp-3, C15H9.5, glit-1, dnj-14, lin-7, Y54G11A.9, Y54G11A.17, elof-1, E01G4.3, asb-2, rps-19, hsr-9, mek-5, C37A2.8, cye-1, M02F4.2, akt-2,
col-181, rpl-9, lpd-7, cox-6B, nduc-2, Y71H2AM.20, dnbp-1, unc-14, clu-1, prp-40, F28C10.3, aak-2, gar-2, F47D12.9, sucl-1, jtr-1, Y77E11A.7, B0511.11, vps-32.1, icd-1, C56C10.7, lst-4, ccar-1, Y18D10A.4, rab-7,
mex-1, W03C9.5, D2096.7, rpl-37A, mans-3, bop-1, vha-12, sir-2.2, fbxa-90, efl-1, Y80D4G.2, epn-1, ppat-1, unc-108, rab-14, nipi-3, cpt-2, C08F8.9, rpl-10a, Y71F9AL.9, lgg-2, ndk-1, cert-1, T13C5.6, C14F11.7,
ZC13.1, daf-14, cmtr-1, sor-3, rab-18, par-2, kbp-4, rsp-6, C33H5.13, F17C11.11, vps-25, riok-3, prp-19, emb-1, K10D2.5, tba-2, mrpl-15, frm-5.2, Y87G2A.18, Y87G2A.1, C47B2.2, bcat-1, icd-2, fzr-1, npr-23,
sdc-2, cyp-33C8, pek-1, hsp-25, vpat-1, F52E10.4, vig-1, atp-3, F27C1.2, sfxn-1.5, rpl-36A, nuo-1, nbs-1, C09H10.4, nhr-238, imp-2, enpl-1, snr-4, F40A3.6, vps-39, chmp-7, F53C11.5, cept-2, F17C11.4, otub-2,
wwp-1, zip-1, fust-1, nrde-2, atad-3, tim-1, Y75B8A.23, C04C11.25, acs-2, lin-13, glr-6, M01H9.3, pqn-39, H28G03.2, C18B12.4, gpd-3, cnnm-2, R04E5.9, mrps-7, Y57G11C.3, unc-112, hsp-90, C47E8.4, C47E8.11, lin-49,
ztf-7, dpy-22, jhdm-1, T26A8.4, pdtf-1, C33A11.2, myrf-2, tctn-1, maa-1, C18D11.3, wht-7, K02C4.2, gcy-33, cpr-9, nhr-32, ubql-1, pdi-3, rsp-2, rsp-1, ttc-4, cdc-14, C17G10.13, C17G10.1, sqrd-1, eel-1,
rpl-35A, farl-11, C05C10.7, C05C10.3, W05H12.4, C01A2.1, C34C12.8, lam-1, W03F8.4, tatn-1, eat-16, Y62E10A.3, vha-15, pqn-87, unc-76, C14B9.3, tre-1, supr-1, dnj-28, dad-1, F54F2.6, vps-51, lin-35, mif-3, F13G3.10,
wts-1, T20F10.2, nhr-35, unc-16, ZK1098.12, rsp-4, ndx-6, cgh-1, C07H6.9, sap-140, hst-2, EGAP1.1, F55G7.1, tbc-14, rps-3, sna-3, rbg-1, plp-2, R13A5.7, rpl-6, kgb-1, T07A9.12, ubc-6, rpl-13A, mfsd-13.1,
imb-1, aka-1, lias-1, ztf-9, spas-1, C36E6.2, aipl-1, ZK154.4, pir-2, seip-1, C18B2.4, syd-2, rpb-3, pas-4, xbp-1, nhr-255, klp-13, nhr-48, mdt-6, Y57E12AL.6, Y57E12AL.1, F08G2.5, rpl-31, immt-1, sac-2,
Y43F8C.3, wshc-2, rpl-28, mrpl-49, zfyv-19, phb-2, prcc-1, C39E9.12, acs-13, sld-2, larp-5, rpa-2, rbd-1, T23F6.3, prp-8, ipla-2, bath-42, Y57G11C.8, snrp-40.1, F08G12.3, attf-2, F09G2.2, lin-59, aakg-5, nhr-68,
H12C20.7, pdhk-2, mlk-1, kin-29, nfki-1, cey-1, uggt-1, mdt-26, ift-43, fut-3, rab-5, nmat-2, rme-4, fbxl-4, cpsf-1, cct-8, Y55F3AR.2, chst-1, C41C4.9, mau-2, gtbp-1, glt-3, col-72, K08F4.3, hlh-11,
F33H2.8, F33H2.3, F10D7.5, hsp-12.3, Y4C6B.3, F38E11.9, C39E9.8, wee-1.3, gpap-1, scpr-1, Y53C12A.6, Y53C12A.11, zak-1, crt-1, czw-1, F20D12.12, plp-1, cct-7, T10B5.4, F45E4.6, C09H10.5, thoc-7, rpl-29, agt-2, F09E5.3,
B0513.4, dpy-27, nhr-132, R02F2.1, K02A6.3, C14C6.5, egl-30, C53H9.4, F58D5.5, nhx-5, C37C3.9, C37C3.2, C37C3.18, enee-1, hmgs-1, eat-6, F25B4.4, rop-1, nhr-232, hrpu-1, fbxl-2, npp-14, cel-1, tag-294, ikke-1,
R107.2, pdi-6, pqn-70, rgs-6, wdr-46, imb-3, rpl-19, prx-1, mgrn-1, eif-3.B, rbr-2, F36A2.3, Y97E10AR.1, nfya-1, lsd-1, C03A3.2, twk-5, nhr-142, K10C3.5, K10C3.4, F44E7.9, Y54G11A.7, rpsa-1, rbg-3, F48A11.4,
B0393.8, spp-15, cof-2, taf-3, mdt-1.2, K08F11.1, eef-1B.1, aco-2, panl-3, arrd-19, arl-5, K09D9.1, F35F10.1, twf-2, sta-1, mxl-3, eif-3.E, B0511.17, tag-30, simr-1, let-92, ech-2, Y71H2AM.3, C06A5.3, rpl-18,
F40F8.5, lsm-6, set-26, tsr-2, nhr-104, R11E3.1, citk-1, F35A5.8, nos-3, Y53C12B.1, Y39E4B.6, atfs-1, F16B12.6, lin-23, nol-10, cec-5, tmed-10, rpl-23A.2, C34B7.1, F40F4.7, rpl-5, klp-6, hint-3, col-38, nhr-47,
dnj-19, hel-1, C26D10.4, sqd-1, twk-48, spcs-2, mrg-1, rbc-2, ndua-8, Y54F10AM.15, siah-1, Y54F10AR.1, evl-14, dcn-1, spg-7, unc-85, ndab-2, rpn-3, hsp-110, K10B2.4, madd-3, ufd-2, C14A11.9, lin-36, atg-18,
lmp-1, edc-4, cdk-11.2, ZK1290.5, pqn-21, nra-2, lin-53, try-6, nhr-28, F20D1.3, gsa-1, gcy-28, fdx-2, Y73F8A.26, ubxn-3, hat-1, atf-6, M03C11.3, npl-4.2, npl-4.1, eif-3.L, let-60, tpi-1, T27A3.8, pak-2,
C45B11.9, C45B11.8, tram-1, C24F3.2, rab-10, knl-2, F53B2.8, suca-1, C02B8.6, haf-9, ddx-17, aip-1, let-526, dnj-5, B0284.3, hyls-1, hpo-9, gpa-7, lrk-1, swsn-7, unc-40, npp-7, spe-15, rsl-24D1, K04F10.7,
ltd-1, rps-4, rpl-38, Y43B11AR.3, phf-34, fkh-7, ahsa-1, T02E1.2, C01G10.7, pfd-1, epg-6, F01G4.6, rps-15, F36A2.9, K11D2.4, egl-17, lgg-1, dbt-1, ceh-20, sre-23, mdt-27, cct-6, alh-9, Y8A9A.2, gpb-1,
K01A2.10, F44E5.17, fahd-1, ZK688.5, W02B3.3, F44E7.4, rpl-14, epc-1, Y111B2A.12, T26G10.1, mai-2, B0546.4, cfim-2, D1046.2, nfm-1, anmt-2, ttc-7, sec-3, rme-1, ddp-1, tomm-20, R04F11.5, R04F11.2, prel-3, C04A2.15,
pola-1, pdl-1, dnj-11, Y47D3A.1, F38A5.2, vha-1, sqv-3, clec-9, rplp-1, phb-1, atgp-1, rpl-27A, hrpk-1, mrps-21, jmjd-1.2, F29B9.11, F56H9.2, sec-16A.2, mdl-1, lpd-2, let-611, cebp-2, C14A11.2, jun-1, C16D2.1,
tmem-107, sgt-1, rps-26, btbd-10, sel-10, Y53F4B.9, Y53F4B.11, C09G9.1, pabp-2, marc-3, F52B10.3, vps-72, C17E4.11, B0410.3, vps-37, npp-12, glo-4, T23H2.3, natc-1, dnj-22, F38B7.3, F38B7.17, pbs-3, Y54G2A.26, ccb-1,
sax-2, rfs-1, gbh-2, fbxl-1, C09B7.2, T25E4.1, Y41E3.1, unc-116, nhl-3, pab-2, rpl-41.2, rpl-41.1, gnrr-1, cec-1, bec-1, rfp-1, R05D3.8, pde-12, F40B5.2, tin-44, pfs-2, din-1, arp-11, agl-1, cbpl-1,
Y105C5A.1, vps-60, F41E6.15, pcrg-1, klc-2, E04F6.6, fipr-17, eor-2, Y48A6B.3, F53A2.9, T07E3.4, usp-4, mob-2, mekk-3, gmeb-1, wdr-83, scm-1, K09B11.4, F13H8.2, lnkn-1, fkb-6, famh-136, Y43F8B.2, F31D4.2, fau-1,
rpl-39, C26F1.3, K02D10.8, gst-5, C01C4.3, hmg-1.2, aqp-9, ZC204.13, rpl-7, rab-11.1, nbet-1, Y59E9AL.36, K05C4.7, C06A6.2, xbx-9, nsf-1, dhs-21, adr-1, lin-28, sars-1, C47E12.2, F48C1.3, pqn-59, cpf-2, rpb-11,
ogt-1, W01G7.4, rps-27A, sma-9, mec-6, gmps-1, cap-2, dnj-9, zyg-1, sam-4, ddl-1, F59E12.17, kin-19, Y19D10A.4, C01B4.7, pqn-20, hlh-30, rplp-2.1, etfm-1, try-3, best-9, col-85, ahcy-1, mak-2, gpb-2,
egl-3, tmem-208, ran-4, Y41D4A.6, Y41D4A.4, ttr-45, rsu-1, ucr-2.1, nmat-1, T09F3.7, ndc-80, hsp-1, col-2, clec-196, Y39G8B.2, R05D7.2, R05D7.1, unc-60, paa-1, F53E2.2, F48E8.8, K04C1.2, acdh-9, F28A10.13, gsy-1,
dpsm-1, gclm-1, T24D8.6, F43G6.8, spk-1, rheb-1, erd-2.1, B0464.9, lmd-2, acy-1, abhd-5.2, Y119C1A.1, ubq-1, orc-5, cyb-1, vps-22, sco-1, F31B12.3, C27F2.9, C01F1.6, rml-4, scyl-1, T10B11.6, mrpl-28, mig-32
